SUMO transferase activity
Caenorhabditis elegans, Gene Ontology annotations

Catalysis of the transfer of SUMO from one protein to another via the reaction X-SUMO + Y = Y-SUMO + X, where both X-SUMO and Y-SUMO are covalent linkages.

Identifier: GO:0019789
Parent terms: is a ubiquitin-like protein transferase activity
Child terms with annotated genes: SUMO conjugating enzyme activity (1); SUMO ligase activity (3)
Aspect: molecular function
Evidence codes: IBA biological aspect of ancestor; IEA electronic annotation; ISO sequence orthology

Genes annotated directly (6):
- zhp-2 (Zip homologous protein 2): enables, IEA; IBA
- zhp-1 (Zip homologous protein 1): enables, IEA; IBA
- ZK1248.11 (E3 SUMO-protein ligase NSE2): enables, IEA
- R06C7.2 (BEN domain-containing protein): enables, IBA
- zhp-4 (Zip homologous protein 4): enables, IEA; IBA
- zhp-3 (Zip homologous protein 3): enables, IEA; IBA; ISO PMID:18949042

Further genes annotated to more specific terms (3):
gei-17, miz-1, ubc-9
